Disease: primary hyperoxaluria type 1
Species: Homo sapiens
Database: Alliance of Genome Resources disease annotations
Description: A primary hyperoxaluria characterized by failure to transaminate glyoxylate resulting in accumulation of calcium oxalate in various tissues that has material basis in homozygous or compound heterozygous mutation in the AGXT gene on chromosome 2q37.3.
Identifier: DOID:0111670
Synonyms: alanine-glyoxylate aminotransferase deficiency; glycolic aciduria; Hepatic AGT Deficiency; HP1; Oxalosis 1; oxalosis I
Parent terms: is a primary hyperoxaluria
Evidence codes: IAGP association of genotype and phenotype; IEA electronic annotation

Associated genes (1):
- AGXT (alanine--glyoxylate aminotransferase): implicated via orthology, IEA based on Agxt (Dme), Agxt (Mmu) | implicated, IAGP
